Organism: Mus musculus (genes given as human orthologs)
Source: Harmonizome dataset MPO Gene-Phenotype Associations
Set type: phenotype
Association: gene-phenotype associations from phenotyping studies of knockout mice
Measurement: association by various assays depending on phenotype

Genes (30):
B9D1, CC2D2A, CDON, COL2A1, CRIPTO, DCTN5, DISP1, DYNC2H1, FAT1, FOXH1, FOXP4, HHAT, HIC1, IFT172, LRP2, MKS1, NODAL, OTX2, PGAP1, SHH, SIX3, SMAD2, STIL, TCTN1, TGIF1,
TMEM67, TTBK2, TWSG1, VAX1, ZIC2

Set: holoprosencephaly
A congenital nervous system abnormality characterized by failed or incomplete separation of the forebrain early in gestation; it is accompanied by a spectrum of characteristic craniofacial anomalies. (Human Disease Ontology, DOID_4621)
Link: http://www.informatics.jax.org/searches/Phat.cgi?id=MP:0005157
